# cell cycle progression: decreased rate

Organism: Saccharomyces cerevisiae S288C
Source: Saccharomyces Genome Database phenotype annotations

Progression of cells through the mitotic cell cycle.

Genes whose perturbation gives this phenotype (1):
- FKH2 (forkhead family transcription factor FKH2): null, classical genetics, alpha-factor block release, decreased rate of progression through the cell cycle PMID:10747051
